Gene list: DG(20:3n9/0:0/18:3n3)
Species: Homo sapiens
Database: Harmonizome dataset HMDB Metabolites of Enzymes
Link: http://www.hmdb.ca/metabolites/HMDB56245
Set type: metabolite
Association: protein-metabolite associations by manual literature curation
Measurement: association by literature curation

Genes (108):
PLCZ1 PNLIP ROCK2 MYO9B PLCG1 DGKD DGKK PNPLA2 DGAT2L6 CEL PRKCA ARHGAP45 CDIPT DGKG PRKCD RASGRP4 PLEKHM1 PITPNM1 MOGAT3 PRKCG SGMS2 DGKH DGAT1 BRAF PLPP1
RAPGEF2 PNLIPRP2 RAF1 UNC13B PRKCH UNC13A AKAP13 RASGRP1 PRKD3 DGKE PNLIPRP1 ROCK1 CDC42BPG LIPG AGK PNPLA3 CDC42BPA MOGAT1 PRKCZ PNPLA4 TRPC7 PLPP3 TNS2 PRKD2 CDS1
CHPT1 DGKA PLCB2 PRKCB MOGAT2 GMIP PLCB3 CDS2 GAL3ST1 PLCD1 STAC3 RASSF1 AWAT1 PRKD1 PGS1 ARAF TRPC3 UNC13C ARHGEF2 PRKCI DGAT2 DEF8 ARHGAP29 PLCE1 PLCB4
SLC27A1 VAV3 PLCH1 LIPE AWAT2 DAGLA PLCB1 DGKB SGMS1 LIPF KSR1 LIPC LPL PRKCQ PLPP2 CDC42BPB KSR2 PLCD3 DGKQ CIT PLCG2 RASGRP2 PRKCE PNLIPRP3 PCYT1A
DGKI PLCD4 PLCH2 VAV2 TRPC6 PLEKHM3 ARHGEF28 DAGLB
